glucosylceramide biosynthetic process
Macaca mulatta, Gene Ontology annotations

The chemical reactions and pathways resulting in the formation of glucosylceramides, any compound composed of a ceramide backbone covalently linked to a glucose. The glucose can be further elongated with the sequential addition of various carbohydrate units.

Identifier: GO:0006679
Synonyms: glucosylceramide anabolism; glucosylceramide biosynthesis; glucosylceramide formation; glucosylceramide synthesis
Parent terms: is a glucosylceramide metabolic process; is a glycosphingolipid biosynthetic process; is a ceramide biosynthetic process
Aspect: biological process
Evidence codes: IBA biological aspect of ancestor; IEA electronic annotation

Genes annotated directly (2):
- FA2H (fatty acid 2-hydroxylase): involved in, IEA
- UGCG (UDP-glucose ceramide glucosyltransferase): involved in, IBA; IEA
